# PMC9842679-41421 2022 490 MOESM6 ESM.xlsx-FB Down-Gene

Organism: Homo sapiens
Source: Enrichr library Rummagene signatures
Set type: gene sets mined from supplementary tables of open-access papers
Resource: https://rummagene.com/

Labelled down (207):
ACE2, ADAM11, ADAM28, ADAMTS5, ADPRHL1, AGTR1, ALDH1L1, ALDH6A1, ALOX15B, ALPK2, ANKRD2, ANKRD33B, AOX1, APOLD1, AQP7, AQP7B, AQP7P3, ARHGAP45, ARRDC5, ASB11, ASB15, ASB2, BATF, BCAT1, BCL11A,
CBS, CCDC68, CD163, CDCA7, CFHR1, CFHR2, CHST7, COL27A1, CORO6, CPB1, CPM, CSDC2, CTPS1, CYP2C18, CYP4B1, DNER, DPF3, EEF2K, EFHD1, EGF, EMX2, EPB41L4B, F13A1, FBXO40, FBXO42,
FCGR2A, FCGR2B, FCGR2C, FGD2, FGF10, FGF12, FKBP5, FMN1, FOSL2, FYB2, GALNT15, GALNT17, GBX1, GCNT2, GLUL, GNG7, GPT, GPX3, GRB14, GRXCR2, HACD1, HCN4, HHATL, HIF3A, HOGA1,
HP, HPR, HS6ST2, HS6ST3, IKZF1, IL15RA, IL6R, INSR, IP6K3, IRF5, ITGA5, IZUMO4, KCNN2, KIAA0513, KIF5C, KITLG, KLF15, KLHL31, KRTAP5-10, KRTAP5-2, KRTAP5-7, LCN12, LCP2, LDB3, LHX2,
LIPG, LPAR3, LRRC2, MAMDC2, MAOA, MERTK, MGST1, MLPH, MLXIPL, MOB3B, MRC1, MRGPRX2, MRGPRX3, MS4A4A, MS4A4E, MS4A6A, MS4A6E, MYBPC3, MYH6, MYH7B, MYL4, MYLK3, MYO5C, MYOM3, NDRG4,
NNMT, NPTX2, OPLAH, OR4M1, OR4M2, OR4M2B, PARD6B, PDK4, PERM1, PHACTR3, PIK3R5, PLA2G5, PLIN5, PLXNB1, PNLIP, PNMT, POU2AF1, PPARG, PTH1R, PTP4A3, PWWP3B, RAB8B, RAI2, RAPGEF3, RASL11A,
RBM47, RHEBL1, RHPN2, RHPN2P1, RIPOR3, RNF157, SAMHD1, SCN3A, SERPINA3, SHISA6, SIGLEC1, SIGLEC24P, SIGLECL1, SLC10A6, SLC25A18, SLC4A3, SLC5A1, SLC6A8, SLC7A11, SLC7A7, SLC7A8, SLCO4A1, SMYD1, SPEG, SPHKAP,
SPSB1, SRL, SRPK3, STAB1, SYBU, SYN2, SYT7, SYTL4, TBX15, TBXAS1, TGFBR3, TLR2, TMEM132C, TNNT2, TOX, TOX2, TRIM54, TRIM63, UGT2B10, UGT2B11, UGT2B15, UGT2B17, UGT2B28, UGT2B4, UGT2B7,
VASH2, VSIG4, WNK3, WNT3A, WT1, XK, ZBTB16

Study: PMC9842679
